Transcription factor: ZNF566 (zinc finger protein 566)
Species: Homo sapiens
Database: ChEA3 tissue library, retina
Content: genes co-expressed with the factor in samples of this tissue

Co-expressed genes (300):
ZNF761, ZNF440, ZFP82, ZNF681, ZNF157, ZNF677, ZNF345, TEKT3, ZNF548, FAM227B, DMC1, CEP76, PARP11, BNIP3P37, UGT3A1, SLC7A9, SRRM1P3, RP11-304C12.4, PTCHD1, RP11-463C8.5, CDC27P3, ADAM20P1, MTND5P7, MTCYBP11, DEFB129,
MTND2P39, MTCYBP3, MTCO2P17, ARGFXP2, ADAM2, RP11-722G7.1, AC115115.4, MTCO3P5, BEND2, MTND1P35, NPIPB11, MTND2P15, MTND2P31, HNRNPA3P11, CFAP97D1, GEMIN6, MTND4P33, RP11-1217F2.19, MTCO3P42, CTD-2554C21.2, KIR2DL1, MTND6P10, RP11-313I2.7, IPCEF1, PTPN7,
RP11-178C3.6, MTATP6P13, FOXI2, MTND3P7, MMP20, BP-2189O9.2, SLC5A12, OR10Q2P, AC015922.5, MTND4P27, TUBGCP5, HSPA8P13, RP11-331O9.2, FCRL4, SMG1P7, HSD3B1, TRPV5, OR4C7P, ZNF527, C8A, RP11-797H7.1, SGSM1, PDLIM1P2, MS4A1, RP11-461G12.2,
MTCYBP12, HNRNPA3P9, KYNUP3, FPR2, BPIFA3, TRIM60P19, DNM1P34, MTND3P3, RP11-46I8.1, TRPC6P1, AC004019.10, TMED11P, HSPD1P3, SLC15A5, RP11-1016B18.1, MTND4P17, IGHV3OR15-7, OR7E121P, LRRC37A11P, AC107081.1, TNFSF14, OR5BE1P, CTD-3105H18.14, PATE3, OR4K3,
RP11-69H7.2, TERB1, GOLGA6A, TRIM51FP, RP11-79M21.3, TRBV14, CXorf51B, CSTL1, CAGE1, RP11-696N14.3, MTCO2P9, RP11-864N7.1, IGHV1-12, RP11-511P7.4, MTCO2P24, AKAP17BP, ADAM18, TMPRSS15, OR51H1, RP11-449H3.1, RPS2P45, CD200R1L, RP11-114H24.2, RP11-726G23.12, RP11-328C8.2,
RP11-1109M24.14, AKAP3, LY6G6C, VIL1, RP11-344N17.15, TMPRSS6, ZNF611, TRPV6, CCR5, ANTXRL, NLRP12, OR4A5, SPATA31G1, USP17L15, OR2B11, AC140725.7, EXD1, ZNF17, RP11-15B24.5, ITPRID1, GFRAL, TPRG1, CTD-2126E3.5, GRIP2, SFT2D3,
AC005077.8, CYP2G1P, SEMG2, MTND4P26, MTND4LP3, AC113618.2, TRAV9-2, TCAM1P, TAS2R40, ZNF226, CLCN1, WDR88, CYP3A43, RP11-548K12.2, SPATA31C1, SUN5, HNRNPH1P2, KLK14, IGLV2-14, OR7E62P, MTCO2P27, RP11-146P2.1, MTND3P2, MTND2P9, ACSM3,
MTND6P2, OR5AM1P, RP11-401E5.2, AC115283.1, POTEB3, RP11-548K12.1, KLK4, GABRA2, IGLV2-11, CASP1P2, ZNF74, FAM9B, MYBPC2, TRIM15, A1CF, OR7E106P, MTND3P25, IGHVII-20-3, SLC15A1, HNRNPA3P2, RP11-266L9.1, OOSP2, NBPF6, TBC1D21, RP1-92C4.1,
ACSM1, GTF2IP7, RPL34P3, KLHL2P1, IQCF5, SPINK8, GPR156, MTND4LP10, TCP11X1, MTND2P22, CABYRP1, SNX29P2, ANP32D, CCDC63, ZNF479, MTND1P4, AC007204.3, LA16C-60G3.7, SPATA31D3, GOLGA6D, RP11-77H9.1, RP11-159D12.5, CYP2AB1P, C11orf40, RP11-189G24.2,
OR4A2P, OR2M7, MTCO2P8, CYP4F62P, GLULP3, CTB-95D12.1, RP11-526D8.7, ALLC, RP11-510I21.1, MTCO1P9, AKR1B10P2, FOLH1, OR10G3, IL2RB, TRAV8-7, IRAK1BP1, IGLV2-23, RP4-614C10.3, KRTAP21-4P, MTND4P10, CASP5, ICOS, CTD-3051L14.14, RP11-226P1.1, HSPE1P16,
OR1J1, AC016629.7, C8orf74, OR7E115P, OR6X1, MTND4LP2, RP1-130L23.1, KRT126P, CFHR5, RP11-728K20.1, HNRNPA1P73, DPEP2, DNAJA1P6, MTND2P24, IGKV2D-30, RP13-157F18.2, NPIPB6, AC010967.1, CUBNP2, PYHIN5P, OVCH1, OR52A1, RP4-801G22.3, RP11-30P21.2, FAM221B,
RSL24D1P2, DNAJB7, RP11-284B18.3, MTCO2P18, MTCO2P1, RP11-15J23.1, ADIPOQ, SSX4, SSX4B, GALNTL5, AC097499.2, SPZ1, RP11-163O19.16, ABCC6P2, MTND6P5, APOC4-APOC2, SOST, GPR139, ASGR2, PIK3R6, IZUMO3, IGKJ4, RP11-345E19.2, CYP2A6, RP11-760D2.13
